# negative regulation of smooth muscle contraction

Organism: Canis lupus familiaris
Source: Gene Ontology annotations
Aspect: biological process
Evidence codes: IEA electronic annotation; ISS sequence or structural similarity

Any process that stops, prevents, or reduces the frequency, rate or extent of smooth muscle contraction.

Genes annotated directly (1):
- ADRB3 (adrenoceptor beta 3): involved in, IEA; ISS

Further genes annotated to more specific terms (5):
DOCK5, DOCK4, INS, RGS2, KCNMA1

Identifier: GO:0045986
Synonyms: down regulation of smooth muscle contraction; down-regulation of smooth muscle contraction; downregulation of smooth muscle contraction
Parent terms: is a regulation of smooth muscle contraction; is a negative regulation of muscle contraction
Regulates: negatively regulates smooth muscle contraction
Child terms with annotated genes: relaxation of vascular associated smooth muscle (3); negative regulation of vascular associated smooth muscle contraction (2)
